Relations of Homo sapiens ARHGAP15 in curated interaction databases, through Pathway Commons

ARHGAP15 interacts with APP (BioGRID) [PMID 21244100]; ATG16L1 (BioGRID) [PMID 30196744]; BCAP29 (BioGRID) [PMID 35271311]; BCAP31 (BioGRID) [PMID 35271311]; CD93 (BIND/BioGRID/HPRD) [PMID 15459234]; CYB5A (BioGRID) [PMID 35271311]; DHPS (IntAct/BioGRID) [PMID 28514442, 33961781]; EDC4 (BioGRID) [PMID 35271311]; ESYT1 (BioGRID) [PMID 35271311]; HACD3 (BioGRID) [PMID 35271311]; KDM1A (IntAct/BioGRID) [PMID 23455924]; LRRK2 (IntAct) [PMID 31046837]; MICAL2 (BioGRID) [PMID 35271311]; NHLRC2 (BioGRID) [PMID 30397336]; PGRMC1 (BioGRID) [PMID 35271311]; PRNP (IntAct/BioGRID) [PMID 18482256]; RAC1 (IntAct/BioGRID/HPRD) [PMID 12650940]; SCD (BioGRID) [PMID 35271311]; SMURF1 (BIND/HPRD) [PMID 15761153]; SNCA (BioGRID) [PMID 18541383]; TGFBR1 (BIND/HPRD) [PMID 15761153]; TRIM27 (BioGRID) [PMID 33251042].